GO term: negative regulation of transcription by RNA polymerase I
Species: Sus scrofa
Database: Gene Ontology annotations
Description: Any process that stops, prevents, or reduces the frequency, rate or extent of transcription mediated by RNA polymerase I.
Identifier: GO:0016479
Synonyms: down regulation of transcription from RNA polymerase I promoter; down-regulation of transcription from RNA polymerase I promoter; downregulation of transcription from RNA polymerase I promoter; negative regulation of transcription from Pol I promoter; negative regulation of transcription from RNA polymerase I promoter
Parent terms: is a regulation of transcription by RNA polymerase I; is a negative regulation of DNA-templated transcription
Regulates: negatively regulates transcription by RNA polymerase I
Child terms with annotated genes: negative regulation of transcription of nucleolar large rRNA by RNA polymerase I (4)
Aspect: biological process
Evidence codes: IEA electronic annotation

Genes annotated directly (2):
- CREBBP (CREB binding protein): involved in, IEA
- SMARCA5 (SWI/SNF related, matrix associated, actin dependent regulator of chromatin, subfamily a, member 5): involved in, IEA

Further genes annotated to more specific terms (3):
MACROH2A1, MACROH2A2, NOP53
